# congenital myopathy 23

Organism: Caenorhabditis elegans
Source: Alliance of Genome Resources disease annotations
Evidence codes: IEA electronic annotation

A congenital myopathy that has material basis in heterozygous mutation in the TPM2 gene on chromosome 9p13.

Associated genes (1):
- lev-11 (Levamisole resistant protein 11;Tropomyosin;Tropomyosin isoforms a/b/d/f;Tropomyosin isoforms c/e): implicated via orthology, IEA based on TPM2 (Hsa)

Identifier: DOID:0110932
Synonyms: CAP myopathy, TPM2-related; CMYO23; NEM4; nemaline myopathy 4; nemaline myopathy 4, autosomal dominant; nemaline myopathy caused by mutation in the tropomyosin 2 gene
Parent terms: is a autosomal dominant disease; is a congenital myopathy
